HIP1 (Homo sapiens): relations recorded in curated interaction databases

HIP1 interacts with ACTA1 (DIP) [PMID 10581178]; ACTL7B (IntAct) [PMID 32814053]; AHCY (IntAct) [PMID 28877994]; AK8 (IntAct) [PMID 32814053]; AMDHD2 (IntAct) [PMID 32814053]; AP2A1 (IntAct/BioGRID/HPRD) [PMID 11517213, 11532990]; AP2B1 (BioGRID/HPRD) [PMID 15533940, 34079125]; APAF1 (BioGRID/HPRD) [PMID 16979168]; ARHGAP18 (BioGRID) [PMID 35271311]; ATG10 (IntAct) [PMID 32814053]; ATG16L1 (BioGRID) [PMID 37689310]; ATG9A (BioGRID) [PMID 34369648]; B3GAT1 (BioGRID) [PMID 34079125]; BAAT (IntAct) [PMID 32814053]; BCAR1 (BioGRID) [PMID 33001583]; BFAR (BioGRID) [PMID 14502241]; BMI1 (IntAct) [PMID 34316702]; BRWD1 (IntAct) [PMID 32814053]; BSND (IntAct) [PMID 32814053]; C10orf88 (BioGRID) [PMID 33961781]; C1D (IntAct) [PMID 32814053]; C3orf36 (IntAct) [PMID 32814053]; CALM1 (BioGRID) [PMID 35271311]; CALM2 (BioGRID) [PMID 35271311]; CALM3 (BioGRID) [PMID 35271311].
HIP1 interacts with CAPZB (BioGRID) [PMID 35271311]; CASP1 (BioGRID) [PMID 19934260]; CASP3 (HPRD) [PMID 16979168]; CASP8 (BioGRID/HPRD) [PMID 11788820, 19934260]; CASP9 (BioGRID/HPRD) [PMID 16979168]; CBX4 (IntAct) [PMID 32814053]; CDKN2C (IntAct) [PMID 32814053]; CFAP53 (IntAct/BioGRID) [PMID 32296183]; CFTR (IntAct) [PMID 36012204]; CIT (BioGRID) [PMID 31586073]; CLTA (IntAct/BioGRID/HPRD) [PMID 11889126, 32814053, 34079125, 35271311]; CLTB (BioGRID/HPRD) [PMID 1189126, 15533941, 18790740, 34079125]; CLTC (BIND/IntAct/BioGRID/HPRD) [PMID 11517213, 11532990, 11604514, 11889126, 22820750, 23836884 and 2 more]; CLTCL1 (IntAct) [PMID 11517213]; COL2A1 (IntAct) [PMID 32814053]; CPNE2 (IntAct/BioGRID) [PMID 28514442, 33961781]; CROT (IntAct) [PMID 32814053]; CTNNB1 (IntAct) [PMID 32814053]; CTTN (IntAct) [PMID 28877994]; CYRIB (IntAct/BioGRID) [PMID 32296183]; DAZAP2 (IntAct/BioGRID) [PMID 25416956, 31515488]; DEUP1 (IntAct/BioGRID) [PMID 26186194, 28514442, 33961781]; DIRAS3 (BioGRID) [PMID 34079125]; DNAJC6 (BioGRID) [PMID 33961781]; DPYSL5 (IntAct) [PMID 32814053].
HIP1 interacts with DVL2 (IntAct/BioGRID) [PMID 27107012]; EGFR (BioGRID) [PMID 17440072, 23836884]; EHHADH (IntAct/BioGRID) [PMID 32296183]; EIF6 (BioGRID/HPRD) [PMID 16169070]; ESR1 (IntAct/BioGRID) [PMID 31527615]; ESR2 (BioGRID) [PMID 29509190]; FAM167A (IntAct) [PMID 32814053]; FAM168A (IntAct/BioGRID) [PMID 32296183]; FAM9A (IntAct) [PMID 32814053]; FBXO25 (BioGRID) [PMID 23940030]; GABPB1 (IntAct) [PMID 32814053]; GAK (IntAct/BioGRID) [PMID 26496610]; GJD3 (BioGRID) [PMID 34079125]; GLS2 (IntAct/BioGRID) [PMID 32296183, 33961781]; GLYR1 (IntAct) [PMID 32814053]; GTSE1 (IntAct/BioGRID) [PMID 26496610]; H2BC5 (BioGRID) [PMID 35271311]; HIP1R (BIND/IntAct/BioGRID) [PMID 11063258, 11889126, 28514442, 33961781, 35271311]; HNRNPA2B1 (BioGRID) [PMID 35271311]; HSPA1A (BioGRID) [PMID 32687490]; HSPA1B (BioGRID) [PMID 32687490]; HSPA7 (BioGRID) [PMID 32687490]; HSPBAP1 (IntAct) [PMID 32814053]; HTT (BIND/IntAct/BioGRID/HPRD) [PMID 9140394, 9147654, 11063258, 12781365, 15383276, 17500595 and 2 more]; IFT57 (BioGRID/HPRD) [PMID 11788820, 19934260].
HIP1 interacts with ITGB3BP (IntAct) [PMID 16169070]; ITSN1 (BioGRID) [PMID 22558309]; JPT1 (IntAct) [PMID 32814053]; KCNJ2 (IntAct) [PMID 32541000]; KCNK3 (IntAct) [PMID 36012204]; KCTD17 (IntAct) [PMID 32814053]; KLHL36 (IntAct) [PMID 32814053]; KXD1 (BioGRID) [PMID 33961781]; LHX5 (IntAct) [PMID 32814053]; LITAF (IntAct/BioGRID) [PMID 32296183, 32814053]; LNX1 (IntAct/BioGRID) [PMID 32296183]; LPAL2 (IntAct) [PMID 32814053]; LRRC56 (IntAct) [PMID 32814053]; MAB21L2 (IntAct/BioGRID) [PMID 30833792]; MAP3K1 (BioGRID) [PMID 25260751]; MAPK6 (IntAct/BioGRID) [PMID 21900206]; MAPT (IntAct) [PMID 26269332, 35063084]; MPI (IntAct) [PMID 32814053]; MYH9 (IntAct/BioGRID) [PMID 26496610]; NAB2 (IntAct) [PMID 32814053]; NAPA (IntAct) [PMID 28877994]; NAPG (IntAct) [PMID 28877994]; NECAP1 (HPRD) [PMID 17762867]; NPEPL1 (IntAct) [PMID 32814053]; NSA2 (HPRD) [PMID 11063258].
HIP1 interacts with NTRK1 (BioGRID) [PMID 25921289]; NUDT1 (IntAct) [PMID 32814053]; NUPR1 (BioGRID) [PMID 32780723]; OGFOD2 (IntAct) [PMID 32814053]; PARP1 (BioGRID) [PMID 35271311]; PDGFRB (BioGRID) [PMID 23836884]; PFDN1 (IntAct/BioGRID/HPRD) [PMID 16169070]; PHGDH (IntAct) [PMID 28877994]; PLCD3 (BioGRID) [PMID 33961781]; PLEC (IntAct/BioGRID) [PMID 30021884]; PLEKHA4 (BioGRID) [PMID 31091453]; PLEKHA7 (IntAct) [PMID 28877994]; PRKN (BioGRID) [PMID 35256949]; PROCA1 (IntAct) [PMID 32814053]; RAB2B (IntAct) [PMID 32814053]; RAC1 (BioGRID) [PMID 31871319]; RAD23B (IntAct/BioGRID) [PMID 32296183]; RBBP4 (IntAct) [PMID 32814053]; REL (IntAct/BioGRID) [PMID 25416956]; RGR (IntAct) [PMID 32814053]; RHEB (IntAct) [PMID 32814053]; RHOB (BioGRID) [PMID 31871319, 34079125]; RHOF (BioGRID) [PMID 31871319]; RNF10 (IntAct) [PMID 32814053]; RPN1 (IntAct) [PMID 28877994].
HIP1 interacts with RPRD1B (IntAct) [PMID 28877994]; RPRM (IntAct/BioGRID) [PMID 32296183]; RPS10 (IntAct/BioGRID/HPRD) [PMID 16169070]; RPSA (IntAct) [PMID 28877994]; RRBP1 (IntAct) [PMID 28877994]; RSPRY1 (IntAct) [PMID 28877994]; SAFB (IntAct) [PMID 28877994]; SCP2 (IntAct) [PMID 32814053]; SDC4 (IntAct) [PMID 28877994]; SEC13 (IntAct) [PMID 28877994]; SEC23A (IntAct) [PMID 28877994]; SEC23B (IntAct) [PMID 28877994]; SEC24C (IntAct) [PMID 28877994]; SEH1L (IntAct) [PMID 28877994]; SEMA7A (IntAct) [PMID 28877994]; SEPHS1 (IntAct) [PMID 28877994]; SEPTIN2 (IntAct) [PMID 28877994]; SEPTIN7 (IntAct) [PMID 28877994]; SERPINH1 (IntAct) [PMID 28877994]; SET (IntAct) [PMID 28877994]; SETD1A (IntAct) [PMID 28877994]; SF1 (IntAct) [PMID 28877994]; SF3B3 (IntAct) [PMID 32814053]; SFPQ (IntAct) [PMID 28877994]; SGF29 (IntAct) [PMID 28877994].
HIP1 interacts with SGTA (IntAct) [PMID 28877994]; SH3GL1 (IntAct) [PMID 28877994]; SH3KBP1 (IntAct) [PMID 28877994]; SHCBP1L (IntAct) [PMID 32814053]; SHKBP1 (IntAct) [PMID 28877994]; SIPA1L3 (IntAct) [PMID 28877994]; SLBP (IntAct) [PMID 28877994]; SMAP2 (BioGRID) [PMID 29395067]; SMG6 (IntAct) [PMID 32814053]; SMN1 (IntAct) [PMID 28877994]; SMN2 (IntAct) [PMID 28877994]; SMTN (IntAct) [PMID 28877994]; SMURF1 (BioGRID) [PMID 20804422]; SNRNP70 (IntAct) [PMID 28877994]; SNW1 (IntAct) [PMID 28877994, 32814053]; SNX9 (IntAct) [PMID 28877994]; SORBS1 (IntAct) [PMID 28877994]; SORBS2 (IntAct) [PMID 28877994]; SPART (IntAct) [PMID 32814053]; SPINT1 (IntAct) [PMID 28877994]; SPMAP2 (IntAct) [PMID 32814053]; SPRYD7 (IntAct) [PMID 32814053]; SPSB1 (IntAct) [PMID 32814053]; SPTAN1 (IntAct) [PMID 28877994]; SPTBN1 (IntAct) [PMID 28877994].
HIP1 interacts with SQSTM1 (IntAct) [PMID 28877994]; SRC (IntAct) [PMID 28877994]; SRRM2 (IntAct) [PMID 28877994]; SRRT (IntAct) [PMID 28877994]; SSR1 (IntAct) [PMID 28877994]; STOML2 (IntAct) [PMID 28877994]; STON2 (IntAct) [PMID 28877994]; STX6 (BioGRID) [PMID 34079125]; STX7 (BioGRID) [PMID 34079125]; SYNCRIP (IntAct) [PMID 32814053]; SYT17 (IntAct/BioGRID) [PMID 32296183]; TCAP (IntAct) [PMID 32814053]; TCEA2 (IntAct/BioGRID) [PMID 32296183]; TCEANC (IntAct/BioGRID) [PMID 32296183]; TENT5B (IntAct) [PMID 32814053]; TERF1 (IntAct) [PMID 32814053]; TFAP2A (HPRD) [PMID 11604514]; TGM5 (IntAct) [PMID 32814053]; TIGAR (IntAct) [PMID 32814053]; TIPARP (BioGRID) [PMID 35439318]; TMEM17 (IntAct/BioGRID) [PMID 26638075]; TOP3B (BioGRID) [PMID 35748872]; TRIM23 (IntAct) [PMID 32814053]; TRIM25 (BioGRID) [PMID 29117863]; TRIM67 (BioGRID) [PMID 36215168].
HIP1 interacts with TUBA8 (BioGRID) [PMID 32296183]; UBA1 (IntAct) [PMID 25260751]; UBASH3A (BioGRID) [PMID 31659016]; UBC (BioGRID) [PMID 34821552]; UBE2N (IntAct) [PMID 25260751]; UBE2V1 (IntAct) [PMID 25260751]; VCAM1 (IntAct) [PMID 22623428]; VIRMA (BioGRID) [PMID 29507755]; VPS54 (IntAct) [PMID 32814053]; WDR31 (IntAct) [PMID 32814053]; ZBTB14 (IntAct) [PMID 32814053]; ZBTB8OS (IntAct) [PMID 32814053]; ZC2HC1C (IntAct) [PMID 32814053]; ZDHHC5 (IntAct) [PMID 31402609]; ZFP1 (BioGRID) [PMID 33961781]; ZNG1C (IntAct) [PMID 32814053].